Relations of Homo sapiens NDUFB8 in curated interaction databases, through Pathway Commons

NDUFB8 interacts with ADGRE5 (IntAct/BioGRID) [PMID 28514442, 33961781]; AGPS (BioGRID) [PMID 31536960]; AP2B1 (IntAct) [PMID 35044719]; APOE (BioGRID) [PMID 31536960]; APOO (BioGRID) [PMID 32877691]; AQP3 (BioGRID) [PMID 33961781]; ATAD3A (BioGRID) [PMID 26344197]; ATP1A1 (BioGRID) [PMID 26344197]; ATP5F1B (BioGRID) [PMID 31536960]; ATP5MG (BioGRID) [PMID 26344197]; ATP6V0D1 (BioGRID) [PMID 26344197]; ATP6V0D2 (IntAct/BioGRID) [PMID 21988832]; ATP6V1B2 (BioGRID) [PMID 31536960]; AVPR2 (BioGRID) [PMID 33961781]; BCKDHA (BioGRID) [PMID 31536960]; CACNA1A (IntAct/BioGRID) [PMID 21078624]; CCDC90B (BioGRID) [PMID 32877691]; COA1 (IntAct) [PMID 23260140]; COA3 (BioGRID) [PMID 31536960]; COPG2 (BioGRID) [PMID 22939629]; CORO1C (BioGRID) [PMID 31536960]; COX4I1 (BioGRID) [PMID 34079125]; COX6C (IntAct) [PMID 23260140]; CRELD1 (BioGRID) [PMID 33961781]; CUX1 (BioGRID) [PMID 33961781].
NDUFB8 interacts with CYP2J2 (BioGRID) [PMID 33961781]; DNAJC30 (BioGRID) [PMID 33957083, 33961781]; ECSIT (IntAct/BioGRID) [PMID 26186194, 28514442, 33961781]; EIF2B3 (IntAct/BioGRID/HPRD) [PMID 16169070]; EMC2 (BioGRID) [PMID 31536960]; ENPP6 (IntAct/BioGRID) [PMID 26186194, 28514442, 33961781]; EXTL3 (BioGRID) [PMID 33961781]; FUT1 (IntAct/BioGRID) [PMID 28514442, 33961781]; GALNT6 (IntAct/BioGRID) [PMID 28514442, 33961781]; GCG (BioGRID) [PMID 33961781]; GJA8 (BioGRID) [PMID 33961781]; GOLT1B (IntAct/BioGRID) [PMID 26496610]; GPR34 (BioGRID) [PMID 33961781]; HADHA (BioGRID) [PMID 26344197]; HLA-DQB1 (BioGRID) [PMID 33961781]; HLA-DRB1 (BioGRID) [PMID 33961781]; HMOX2 (BioGRID) [PMID 31536960]; HNRNPL (BioGRID) [PMID 28611215]; HSCB (IntAct/BioGRID) [PMID 28380382]; IL2RA (BioGRID) [PMID 33961781]; IMMP1L (IntAct/BioGRID) [PMID 31617661]; LMAN1 (BioGRID) [PMID 26344197]; LOX (BioGRID) [PMID 31536960]; MAPT (IntAct) [PMID 35063084]; MAX (BIND) [PMID 12808131].
NDUFB8 interacts with MICOS10 (BioGRID) [PMID 31536960]; MLH1 (BioGRID) [PMID 31536960]; MMGT1 (BioGRID) [PMID 22939629]; MT-CO1 (BioGRID) [PMID 22252130]; MT-ND1 (IntAct) [PMID 19688755]; MT-ND4 (IntAct) [PMID 19688755]; MT-ND5 (BioGRID) [PMID 33961781]; MTCH2 (BioGRID) [PMID 26344197, 31536960]; NDUFA1 (BioGRID) [PMID 33961781]; NDUFA10 (IntAct) [PMID 19688755]; NDUFA11 (IntAct/BioGRID) [PMID 19688755, 24344204]; NDUFA12 (IntAct/BioGRID) [PMID 19688755, 24344204, 33961781]; NDUFA13 (IntAct) [PMID 19688755]; NDUFA2 (IntAct) [PMID 19688755]; NDUFA4 (IntAct/BioGRID) [PMID 19688755, 27499296]; NDUFA5 (IntAct) [PMID 19688755]; NDUFA6 (IntAct) [PMID 12611891, 19688755]; NDUFA7 (IntAct/BioGRID) [PMID 19688755, 33961781]; NDUFA8 (IntAct/BioGRID) [PMID 19688755, 26186194, 28514442, 33961781]; NDUFA9 (IntAct/BioGRID) [PMID 19688755, 22939629, 24344204, 31536960, 33961781]; NDUFAF2 (BioGRID) [PMID 33961781]; NDUFB10 (IntAct) [PMID 19688755]; NDUFB11 (IntAct/BioGRID) [PMID 19688755, 22939629, 28514442, 33961781]; NDUFB3 (IntAct/BioGRID) [PMID 19688755, 33961781]; NDUFB5 (IntAct/BioGRID) [PMID 19688755, 28514442, 31536960, 33961781].
NDUFB8 interacts with NDUFB7 (IntAct/BioGRID) [PMID 19688755, 33961781]; NDUFB9 (IntAct/BioGRID) [PMID 19688755, 26344197, 33961781]; NDUFC2 (IntAct/BioGRID) [PMID 19688755, 33961781]; NDUFS1 (IntAct) [PMID 19688755]; NDUFS2 (IntAct) [PMID 19688755]; NDUFS3 (IntAct/BioGRID) [PMID 19688755, 24344204, 26186194, 27499296, 28514442, 31536960 and 1 more]; NDUFS4 (IntAct/BioGRID) [PMID 19688755, 24344204, 33961781]; NDUFS5 (IntAct/BioGRID) [PMID 19688755, 24344204, 33961781]; NDUFS6 (IntAct/BioGRID) [PMID 19688755, 28514442, 33961781]; NDUFS7 (IntAct/BioGRID) [PMID 19688755, 28514442, 31536960, 33961781]; NDUFS8 (IntAct/BioGRID) [PMID 19688755, 31536960]; NDUFV1 (IntAct/BioGRID) [PMID 19688755, 26344197]; NDUFV2 (IntAct/BioGRID) [PMID 19688755, 33961781]; NDUFV3 (IntAct/BioGRID) [PMID 19688755, 33961781]; NXF1 (BioGRID) [PMID 22658674]; PARL (IntAct/BioGRID) [PMID 31617661]; PFN2 (IntAct/BioGRID/HPRD) [PMID 16169070]; PHB2 (BioGRID) [PMID 26344197, 31536960]; PIM2 (IntAct/BioGRID/HPRD) [PMID 16169070]; PLEKHA4 (BioGRID) [PMID 31091453]; POR (BioGRID) [PMID 31536960]; PRC1 (BioGRID) [PMID 31586073]; PRRT2 (IntAct/BioGRID) [PMID 26186194, 28514442, 33961781]; RAB1A (BioGRID) [PMID 26344197]; RAB5IF (BioGRID) [PMID 31536960].
NDUFB8 interacts with RAB7A (IntAct/BioGRID) [PMID 26496610]; RNF4 (BioGRID) [PMID 29180619]; RPL35A (BioGRID) [PMID 33961781]; RPN1 (BioGRID) [PMID 26344197]; SAMM50 (BioGRID) [PMID 22939629]; SCCPDH (BioGRID) [PMID 31536960]; SCO2 (BioGRID) [PMID 33961781]; SIDT2 (BioGRID) [PMID 33961781]; SLC22A4 (BioGRID) [PMID 33961781]; SLC25A3 (BioGRID) [PMID 22939629, 26344197]; SLC25A6 (BioGRID) [PMID 22939629, 26344197]; SPPL2B (IntAct/BioGRID) [PMID 28514442, 33961781]; SSR1 (BioGRID) [PMID 26344197]; SURF1 (BioGRID) [PMID 22939629]; TACR1 (IntAct/BioGRID) [PMID 28514442, 33961781]; TAF1 (BIND) [PMID 12808131]; TIMM21 (IntAct) [PMID 23260140]; TIMMDC1 (IntAct/BioGRID) [PMID 24344204]; TMEM63C (BioGRID) [PMID 33961781]; TMEM70 (BioGRID) [PMID 32877691]; TOMM40 (BioGRID) [PMID 26344197, 31536960, 33961781]; TOMM5 (BioGRID) [PMID 31536960]; TPT1 (BioGRID) [PMID 28846114]; UQCRB (BioGRID) [PMID 22939629]; UQCRC1 (BioGRID) [PMID 31536960].
NDUFB8 interacts with UQCRC2 (BioGRID) [PMID 26344197, 31536960]; UQCRFS1 (BioGRID) [PMID 26344197]; UQCRQ (BioGRID) [PMID 31536960]; VAPA (IntAct/BioGRID) [PMID 26496610]; VAPB (IntAct/BioGRID) [PMID 26186194, 28514442, 33961781]; VDAC3 (BioGRID) [PMID 26344197]; WBP1 (IntAct/BioGRID) [PMID 26186194, 28514442, 33961781]; XXYLT1 (BioGRID) [PMID 33961781]; YIPF3 (IntAct/BioGRID) [PMID 28514442, 33961781]; ZAP70 (IntAct/BioGRID) [PMID 21988832]; ZRANB1 (BioGRID) [PMID 35944360].
NDUFB8 is affected by FAD (IntAct) [PMID 14681455, 16756485, 16828051, 24344204, 30030361]; FMN(3-) (IntAct) [PMID 14681455, 16756485, 16828051, 24344204, 30030361]; Fe2S2 iron-sulfur cluster (IntAct) [PMID 14681455, 16756485, 16828051, 24344204, 30030361]; Fe4S4 iron-sulfur cluster (IntAct) [PMID 14681455, 16756485, 16828051, 24344204, 30030361]; iron-sulfur cluster (IntAct) [PMID 14681455, 16756485, 16828051, 24344204, 30030361].
NDUFB8 is in a complex with MT-ND1 (IntAct/CORUM) [PMID 12611891, 14681455, 16756485, 16828051, 24344204, 30030361]; MT-ND2 (IntAct/CORUM) [PMID 12611891, 14681455, 16756485, 16828051, 24344204, 30030361]; MT-ND3 (IntAct/CORUM) [PMID 12611891, 14681455, 16756485, 16828051, 24344204, 30030361]; MT-ND4 (IntAct/CORUM) [PMID 14681455, 15317750, 16756485, 16828051, 24344204, 30030361]; MT-ND4L (IntAct/CORUM) [PMID 12611891, 14681455, 16756485, 16828051, 24344204, 30030361]; MT-ND5 (IntAct/CORUM) [PMID 12611891, 14681455, 15317750, 16756485, 16828051, 24344204 and 1 more]; MT-ND6 (IntAct/CORUM) [PMID 12611891, 14681455, 16756485, 16828051, 24344204, 30030361]; NDUFA1 (IntAct/CORUM) [PMID 12611891, 14681455, 16756485, 16828051, 24344204, 30030361]; NDUFA10 (IntAct/CORUM) [PMID 12611891, 14681455, 16756485, 16828051, 17438127, 24344204 and 1 more]; NDUFA11 (IntAct/CORUM) [PMID 12611891, 14681455, 16756485, 16828051, 24344204, 30030361]; NDUFA12 (IntAct/CORUM) [PMID 12611891, 14681455, 16756485, 16828051, 24344204, 30030361]; NDUFA13 (IntAct/CORUM) [PMID 12611891, 14681455, 16756485, 16828051, 24344204, 30030361]; NDUFA2 (IntAct/CORUM) [PMID 12611891, 14681455, 16756485, 16828051, 24344204, 30030361]; NDUFA3 (IntAct/CORUM) [PMID 12611891, 14681455, 16756485, 16828051, 24344204, 30030361]; NDUFA4 (CORUM) [PMID 12611891, 15317750]; NDUFA5 (IntAct/CORUM) [PMID 12611891, 14681455, 16756485, 16828051, 24344204, 30030361]; NDUFA6 (IntAct/CORUM) [PMID 12611891, 14681455, 16756485, 16828051, 24344204, 30030361]; NDUFA7 (IntAct/CORUM) [PMID 12611891, 14681455, 16756485, 16828051, 24344204, 30030361]; NDUFA8 (IntAct/CORUM) [PMID 12611891, 14681455, 16756485, 16828051, 24344204, 30030361]; NDUFA9 (IntAct/CORUM) [PMID 12611891, 14681455, 16756485, 16828051, 17438127, 24344204 and 1 more]; NDUFAB1 (IntAct/CORUM) [PMID 12611891, 14681455, 15317750, 16756485, 16828051, 24344204 and 1 more]; NDUFB1 (IntAct/CORUM) [PMID 12611891, 14681455, 15317750, 16756485, 16828051, 24344204 and 1 more]; NDUFB10 (IntAct/CORUM) [PMID 12611891, 14681455, 15317750, 16756485, 16828051, 24344204 and 1 more]; NDUFB11 (IntAct/CORUM) [PMID 12611891, 14681455, 15317750, 16756485, 16828051, 24344204 and 1 more]; NDUFB2 (IntAct/CORUM) [PMID 12611891, 14681455, 15317750, 16756485, 16828051, 24344204 and 1 more].
NDUFB8 is in a complex with NDUFB3 (IntAct/CORUM) [PMID 12611891, 14681455, 15317750, 16756485, 16828051, 24344204 and 1 more]; NDUFB4 (IntAct/CORUM) [PMID 12611891, 14681455, 15317750, 16756485, 16828051, 24344204 and 1 more]; NDUFB5 (IntAct/CORUM) [PMID 12611891, 14681455, 15317750, 16756485, 16828051, 24344204 and 1 more]; NDUFB6 (IntAct/CORUM) [PMID 12611891, 14681455, 15317750, 16756485, 16828051, 24344204 and 1 more]; NDUFB7 (IntAct/CORUM) [PMID 12611891, 14681455, 15317750, 16756485, 16828051, 24344204 and 1 more]; NDUFB9 (IntAct/CORUM) [PMID 12611891, 14681455, 15317750, 16756485, 16828051, 24344204 and 1 more]; NDUFC1 (IntAct/CORUM) [PMID 12611891, 14681455, 16756485, 16828051, 24344204, 30030361]; NDUFC2 (IntAct/CORUM) [PMID 12611891, 14681455, 15317750, 16756485, 16828051, 24344204 and 1 more]; NDUFS1 (IntAct/CORUM) [PMID 12611891, 14681455, 16756485, 16828051, 17438127, 24344204 and 1 more]; NDUFS2 (IntAct/CORUM) [PMID 12611891, 14681455, 16756485, 16828051, 17438127, 24344204 and 1 more]; NDUFS3 (IntAct/CORUM) [PMID 12611891, 14681455, 16756485, 16828051, 24344204, 30030361]; NDUFS4 (IntAct/CORUM) [PMID 12611891, 14681455, 16756485, 16828051, 17438127, 24344204 and 1 more]; NDUFS5 (IntAct/CORUM) [PMID 12611891, 14681455, 16756485, 16828051, 24344204, 30030361]; NDUFS6 (IntAct/CORUM) [PMID 12611891, 14681455, 16756485, 16828051, 17438127, 24344204 and 1 more]; NDUFS7 (IntAct/CORUM) [PMID 12611891, 14681455, 16756485, 16828051, 17438127, 24344204 and 1 more]; NDUFS8 (IntAct/CORUM) [PMID 12611891, 14681455, 16756485, 16828051, 24344204, 30030361]; NDUFV1 (IntAct/CORUM) [PMID 12611891, 14681455, 16756485, 16828051, 17438127, 24344204 and 1 more]; NDUFV2 (IntAct/CORUM) [PMID 12611891, 14681455, 16756485, 16828051, 17438127, 24344204 and 1 more]; NDUFV3 (IntAct/CORUM) [PMID 12611891, 14681455, 16756485, 16828051, 17438127, 24344204 and 1 more].